dyskinesia with orofacial involvement, autosomal dominant
Homo sapiens, GenCC gene-disease validity submissions

Identifier: MONDO:0800028

Genes (1):
- ADCY5 (adenylate cyclase 5): strong (autosomal dominant, Labcorp Genetics (formerly Invitae)) PMID:22782511 PMID:24700542
